L-methionine biosynthetic process
Dictyostelium discoideum, Gene Ontology annotations

The chemical reactions and pathways resulting in the formation of L-methionine, the L-enantiomer of (2S)-2-amino-4-(methylsulfanyl)butanoic acid.

Identifier: GO:0071265
Synonyms: L-methionine anabolism; L-methionine biosynthesis; L-methionine formation; L-methionine synthesis
Parent terms: is a sulfur amino acid biosynthetic process; is a L-methionine metabolic process; is a aspartate family amino acid biosynthetic process
Child terms with annotated genes: L-methionine salvage (3)
Aspect: biological process
Evidence codes: IBA biological aspect of ancestor; ISS sequence or structural similarity

Genes annotated directly (2):
- DDB_G0279211 (cobalamin-independent methionine synthase): acts upstream of or within, ISS | involved in, IBA
- mtr (5-methyltetrahydrofolate:L-homocysteine S-methyltransferase): acts upstream of or within, ISS | involved in, ISS; IBA

Genes annotated directly: involved in, IBA (4):
DDB_G0267824, DDB_G0267834, DDB_G0279137, DDB_G0286763
